floral organ senescence
Arabidopsis thaliana, Gene Ontology annotations

The last stage of flower development during which programmed degradation of macromolecules and nutrient recycling take place.

Identifier: GO:0080187
Parent terms: is a plant organ senescence; part of floral organ development
Aspect: biological process
Evidence codes: IEP expression pattern; IMP mutant phenotype

Genes annotated directly (6):
- AGL42 (AGAMOUS-like 42): acts upstream of or within, IMP PMID:21689171
- BFN1 (bifunctional nuclease i): involved in, IEP PMID:18603613
- NAC074 (NAC domain containing protein 74): acts upstream of or within, IMP PMID:29808023
- NAC6 (NAC domain containing protein 6): acts upstream of or within, IMP PMID:29808023
- SAG12 (senescence-associated gene 12): involved in, IEP PMID:21575215
- WRKY70 (WRKY DNA-binding protein 70): involved in, IEP PMID:17310369
